# Zfhx4

Organism: Mus musculus
Source: miEAA, NPInter mature

microRNAs (16):
- mmu-miR-92a-3p
- mmu-miR-187-3p
- mmu-miR-302d-3p
- mmu-miR-466l-3p
- mmu-miR-15a-3p
- mmu-miR-302b-3p
- mmu-miR-148a-3p
- mmu-miR-33-3p
- mmu-miR-25-3p
- mmu-miR-142a-3p
- mmu-miR-32-5p
- mmu-miR-367-3p
- mmu-miR-363-3p
- mmu-miR-92b-3p
- mmu-miR-409-3p
- mmu-miR-764-3p
